# negative regulation of glial cell differentiation

Organism: Homo sapiens
Source: miEAA, miRPathDB GO Biological process mature

microRNAs (8):
hsa-miR-641, hsa-miR-410-3p, hsa-let-7a-3p, hsa-miR-3617-5p, hsa-miR-27b-3p, hsa-miR-9-5p, hsa-miR-181a-5p, hsa-miR-10b-5p
